Gene list: substrate-specific channel activity (GO:0022838)
Species: Caenorhabditis elegans
Database: WormEnrichr library GO Molecular Function 2018
Set type: genes annotated to a Gene Ontology molecular function

Genes (19):
- aqp-6 (Aquaporin)
- ocr-2 (Ion transport domain-containing protein)
- ocr-4 (Ion transport domain-containing protein)
- aqp-10 (Putative aquaporin-10)
- ocr-3 (Ion transport domain-containing protein)
- osm-9 (Ion transport domain-containing protein)
- ocr-1 (ANK_REP_REGION domain-containing protein;Ion transport domain-containing protein)
- tmc-1 (Transmembrane channel-like protein 1)
- aqp-7 (Aquaporin-9)
- aqp-3 (Aquaporin-3)
- aqp-1 (Aquaporin)
- cup-4 (Acetylcholine receptor-like protein cup-4)
- aqp-9 (Aquaporin)
- tmc-2 (TMC domain-containing protein;Transmembrane channel-like protein 2)
- aqp-11 (Aquaporin)
- unc-105 (Degenerin-like protein unc-105)
- aqp-5 (AQuaPorin or aquaglyceroporin related)
- aqp-2 (Aquaporin-9)
- aqp-4 (Aquaporin)
